Organism: Homo sapiens
Source: Enrichr library BioPlex 2017
Set type: proteins that physically interact with the named protein or belong to its complex
Resource: http://bioplex.hms.harvard.edu/

Genes (28):
- NCOA1 (nuclear receptor coactivator 1)
- ARFGEF2 (ARF guanine nucleotide exchange factor 2)
- TASOR (transcription activation suppressor)
- UQCRH (ubiquinol-cytochrome c reductase hinge protein)
- MYO9B (myosin IXB)
- NCAPH2 (non-SMC condensin II complex subunit H2)
- TTF2 (transcription termination factor 2)
- MICU1 (mitochondrial calcium uptake 1)
- AURKA (aurora kinase A)
- MTNAP1 (mitochondrial nucleoid associated protein 1)
- PRXL2A (peroxiredoxin like 2A)
- ADCK1 (aarF domain containing kinase 1)
- CACHD1 (cache domain containing 1)
- BLTP3A (bridge-like lipid transfer protein family member 3A)
- MBLAC2 (metallo-beta-lactamase domain containing 2)
- ATP6V0A1 (ATPase H+ transporting V0 subunit a1)
- GNPAT (glyceronephosphate O-acyltransferase)
- SLC25A6 (solute carrier family 25 member 6)
- ATP6V0A2 (ATPase H+ transporting V0 subunit a2)
- SLC25A16 (solute carrier family 25 member 16)
- PLK1 (polo like kinase 1)
- FNTB (farnesyltransferase, CAAX box, subunit beta)
- TOP2A (DNA topoisomerase II alpha)
- ZNG1C (Zn regulated GTPase metalloprotein activator 1C)
- SLC25A15 (solute carrier family 25 member 15)
- TIMM29 (translocase of inner mitochondrial membrane 29)
- CDC6 (cell division cycle 6)
- SEH1L (SEH1 like nucleoporin)

Set: FAM131B
